GO term: peptidyl-tRNA hydrolase activity
Species: Bos taurus
Database: Gene Ontology annotations
Description: Catalysis of the reaction: an N-acyl-L-alpha-aminoacyl-tRNA + H2O = an N-acyl-L-amino acid + a tRNA + H+.
Identifier: GO:0004045
Synonyms: aminoacyl-tRNA hydrolase reaction
Parent terms: is a carboxylic ester hydrolase activity; is a catalytic activity, acting on a tRNA
Aspect: molecular function
Evidence codes: IBA biological aspect of ancestor; IEA electronic annotation; ISS sequence or structural similarity

Genes annotated directly (5):
- PTRHD1 (peptidyl-tRNA hydrolase domain containing 1): enables, IEA; ISS
- MRPL58 (mitochondrial ribosomal protein L58): enables, IEA; ISS; IBA
- PTRH2 (peptidyl-tRNA hydrolase 2): enables, IEA; ISS; IBA
- ETF1 (eukaryotic translation termination factor 1): enables, IEA
- PTRH1 (peptidyl-tRNA hydrolase 1 homolog): enables, IEA
